CRD-mediated mRNA stabilization
Canis lupus familiaris, Gene Ontology annotations

An mRNA stabilization process in which one or more RNA-binding proteins associate with a sequence in the open reading frame called the coding region instability determinant (CRD).

Identifier: GO:0070934
Synonyms: coding region determinant-mediated mRNA stabilization
Parent terms: is a mRNA stabilization
Aspect: biological process
Evidence codes: IBA biological aspect of ancestor; IEA electronic annotation

Genes annotated directly (2):
- DHX9 (DExH-box helicase 9): involved in, IEA
- HNRNPD (heterogeneous nuclear ribonucleoprotein D): involved in, IEA

Genes annotated directly: involved in, IBA; IEA (4):
SYNCRIP IGF2BP1 CSDE1 IGF2BP3
